microRNA set: mir-1304
Organism: Homo sapiens
Source: miEAA, miRBase Family precursor

microRNAs (1):
hsa-mir-1304
